Gene set: MP:0001876 decreased inflammatory response
Species: Mus musculus
Database: Enrichr library MGI Mammalian Phenotype 2017
Set type: genes associated with a phenotype

Genes (78):
Casp3, Nos1, Nek7, Kit, Slc37a4, Alox5ap, Mydgf, Ccr5, Gsn, Ptges, Tacr1, Loxl2, Mmp9, Egr1, Il33, Ccr6, Nos2, Trap1, Trpm2, Il17rc, Ndrg2, Il17rb, Kif1c, Il4, Parp1,
F2r, Il6, Ptgdr2, Plau, Tbxas1, Nr2c2, Cebpd, Prkcg, Cers6, Cxcl9, Syk, Pla2g10, Pik3cg, Aimp1, Ccr2, Mmp19, Aoc3, Tnfrsf1a, Prkar1b, Tradd, Myd88, Mep1b, Abcc1, Icosl, Fcer1g,
Tlr2, Mpo, Alox5, Itgb2, Zfp36, Ptgs1, Cd33, Retnlb, Il17ra, Mmp13, Il13, Rag1, Pik3cd, Pycard, CCL13, Il1b, Plin2, F2rl1, Tlr9, Ptafr, Ifng, Crh, Bcl2a1a, Riox2, Ripk3,
Hrh1, Mmp2, Tlr3
